# regulation of cytokinesis, actomyosin contractile ring assembly

Organism: Rattus norvegicus
Source: Gene Ontology annotations
Aspect: biological process
Evidence codes: IEA electronic annotation

Any process that modulates the frequency, rate or extent of cytokinesis, actomyosin contractile ring assembly.

Genes annotated directly (1):
- Ect2 (epithelial cell transforming 2): involved in, IEA

Identifier: GO:2000431
Synonyms: regulation of contractile ring assembly
Parent terms: is a regulation of cytokinetic process; is a regulation of cellular component biogenesis; is a regulation of actomyosin structure organization
Regulates: regulates actomyosin contractile ring assembly
